Organism: Homo sapiens
Source: ChEA3 tissue library, endocrine glands
Content: genes co-expressed with the factor in samples of this tissue

Co-expressed genes (300):
KBTBD8, TMEM126B, MRPS30, RBBP5, RAB9A, MRPL50P2, AL022067.1, TP53RK, COMMD10, SIRT1, SPDYA, ORC1, VAPA, PTTG1, POLE3, AMMECR1, H4C3, CCNE1, TXNDC12, GS1-124K5.12, LCORL, SAR1A, SRFBP1, AC003006.7, RPL4P2,
PDE12, USPL1, ZNF749, LEAP2, ALKBH1, COX10, RP11-196I18.3, C8orf76, TATDN1P1, ARF4, GPATCH3, INIP, AP3M1, HYCC1, AGPAT4, C2orf69, RLF, ARL5B, PPP1R15B, CKS2, GABPA, PATE4, AC024592.12, LYAR, TMEM38B,
MBD1, FBXO5, ATP6V1G1, HMGB1P14, TEX10, ATG14, C4orf46, KLHL28, CDT1, FOXD2, LRFN1, SRP72P2, RP11-767N6.2, OPA3, RP11-544O24.2, MIMS1, OSER1, MPC2, CCNT1, RP11-2H8.4, SEC61A2, CENPN, C1orf52, AC017081.1, AC017081.3,
VMA21, GEM, INTS12, HMGN2P17, OTUB2, HOXA7, BIRC2, RP11-15E18.5, TAF9, TRMT61B, PI4K2A, FANCB, OSTCP8, ZBTB43, TCF24, OCLM, NUSAP1, GAS2L3, M6PR, SNAPC1, RASAL2, MIGA2, RP11-393I2.2, ZNF670, PRDX4,
SLC35A2, ADNP2, RPL3P10, HRH1, ZNF35, RP11-18B3.2, CTD-2192J16.24, CCDC83, NUFIP2, CELF1, DNTTIP2, RP11-392O18.2, ZNF207, SCML1, FARP2, NUP58, RP11-397P13.7, AGFG1, CCNT2, ZBTB34, RP11-384B12.2, ZNF281, YBX1P2, FERP1, SPACDR,
UPK3B, RPS26P6, TMPRSS15, AC007279.2, GLA, RP11-575G13.2, NOCT, CDC20, ZNF430, AURKAP1, RP11-79P5.3, RPP30, NEMP1, CLDND1, POU5F1P4, TBC1D12, PLD6, CKS1BP3, VCPKMT, AC007919.18, CBX5P1, CHD1, ZNF322P1, SLC17A8, SLC3A2,
RAB5A, PMS2P5, AC073063.10, KPNA4, APEX2, CDC25C, CRYBB2, RFC2, H2AZ1, RFK, CDC23, CDC20P1, KDM5B, TDG, CTD-2583A14.9, RP11-570P14.1, ARL8B, ATP6V1B2, VCPIP1, DAZAP2P1, LRRC8E, HMGN2, RP11-180P8.5, CTBP2P8, AKIRIN1,
TAF2, NFIL3, ZNF878, CFAP418, AC011043.2, AC011841.1, SUMO4, MTND4P32, SPIN4, COX6A1P2, SNX6P1, AF111168.1, KIF24, RP11-555K12.2, ZBTB11, RBM15, ZNF654, AC021876.4, ZNF417, RP4-814D15.1, EAF1, MXD1, C2orf80, MED30, RP11-123N4.4,
ELL, BZW1, RPL21P131, SLC16A1, AC009060.2, MTND5P26, KYAT1, ETF1, UBE2G1, TPRKB, DDX20, UBA52, RPL5P6, REXO1, NEU1, ELP4, RPL21P28, MTND4P15, COMMD8, EMC1, TRIM59, RPL7P20, ARL6IP1, SDCBP, SAMD8,
TXLNG, ESF1, YES1, UTP20, RBM24, NOC3L, DEPDC5, RPL21P121, HMGN2P27, SENP3-EIF4A1, RP11-409K15.1, DLAT, BLZF1, RP11-972K6.1, HSPA4L, MICU1, EXOSC3, FOXN2, GNG12, RMI2, PLEKHF2, CTD-2540L5.9, MAP3K19, ZBED6, DOHH,
SPRTN, RPL12P24, STIP1, RP11-201O14.1, UBQLN1, PEX13, EIF5A2, PRC1, RPSAP17, ANKRD10, DIAPH3, TRPM7, CTSA, PANK3, UFM1, KLHL15, HAUS2, RP11-277B15.1, RPL7AP65, ZNF292, RP11-45M22.4, RPL23AP30, AC008264.4, TUFT1, OSR2,
ZSCAN20, ZNF468, TUBBP10, SCYL2, CNGA1, SIKE1, WDCP, YOD1, TICRR, RP11-529H22.1, PPRC1, YBEY, NPM1P26, PPP1R15A, RP11-529K1.3, UHMK1, RP11-777F6.3, ZNF69, RP11-509M23.1, DLX2, ATP6V0E1, MTCO2P15, TBK1, AC092641.2, AC004945.1

Transcription factor: HSF2 (heat shock transcription factor 2)
